Organism: Homo sapiens
Source: miEAA, NPInter mature

microRNAs (6):
- hsa-miR-149-3p
- hsa-miR-3064-3p
- hsa-miR-326
- hsa-miR-330-3p
- hsa-miR-362-5p
- hsa-miR-6504-3p

microRNA set: NONHSAG028808
